# HP_OPTIC_DISC_COLOBOMA

Organism: Homo sapiens
Source: MSigDB 2026.2.Hs, Human Phenotype Ontology

Optic disc coloboma. A cleft of the optic nerve that extends inferiorly. [https://orcid.org/0000-0002-0736-9199, PMID:16219745]

Members (33):
- ACTB (actin beta)
- ACTG1 (actin gamma 1)
- BCOR (BCL6 corepressor)
- C2CD3 (C2 domain containing 3 centriole elongation regulator)
- CC2D2A (coiled-coil and C2 domain containing 2A)
- DDX11 (DEAD/H-box helicase 11)
- DDX59 (DEAD-box helicase 59)
- EPCAM (epithelial cell adhesion molecule)
- FOXE3 (forkhead box E3)
- FZD5 (frizzled class receptor 5)
- HHAT (hedgehog acyltransferase)
- IGBP1 (immunoglobulin binding protein 1)
- INPP5E (inositol polyphosphate-5-phosphatase E)
- KMT2D (lysine methyltransferase 2D)
- MAU2 (MAU2 sister chromatid cohesion factor)
- NAA10 (N-alpha-acetyltransferase 10, NatA catalytic subunit)
- NHEJ1 (non-homologous end joining factor 1)
- NIPBL (NIPBL cohesin loading factor)
- NR6A1 (nuclear receptor subfamily 6 group A member 1)
- PAX2 (paired box 2)
- PAX6 (paired box 6)
- PCYT1A (phosphate cytidylyltransferase 1A, choline)
- PRMT7 (protein arginine methyltransferase 7)
- RPGRIP1L (RPGRIP1 like)
- SALL2 (spalt like transcription factor 2)
- SALL4 (spalt like transcription factor 4)
- SMO (smoothened, frizzled class receptor)
- SPINT2 (serine peptidase inhibitor, Kunitz type 2)
- TMEM216 (transmembrane protein 216)
- TMEM67 (transmembrane protein 67)
- TRRAP (transformation/transcription domain associated protein)
- UGGT1 (UDP-glucose glycoprotein glucosyltransferase 1)
- ZRSR2 (zinc finger CCCH-type, RNA binding motif and serine/arginine rich 2)

Exact source: HP:0000588
